# Preterm Intraventricular Hemorrhage

Organism: Rattus norvegicus
Source: Rat Genome Database disease ontology annotations
Evidence codes: ISO sequence orthology

Genes annotated directly (4):
- Zfp292 (zinc finger protein 292): ISO from ClinVar
- Cnot1 (CCR4-NOT transcription complex, subunit 1): ISO from ClinVar PMID:25741868
- Gsn (gelsolin): ISO PMID:28755273
- Sema6b (semaphorin 6B): ISO from ClinVar PMID:31474318

Identifier: DOID:9000895
Parent terms: is a Obstetric Labor Complications; is a Intraventricular Hemorrhage
